# cellular protein localization

Organism: Homo sapiens
Source: Harmonizome dataset GO Biological Process Annotations 2015
Set type: biological process

Any process in which a protein is transported to, and/or maintained in, a specific location at the level of a cell. Localization at the cellular level encompasses movement within the cell, from within the cell to the cell surface, or from one location to another at the surface of a cell. (Gene Ontology, GO_0034613)

Genes (670):
ABCA12, ABCA7, ABL2, ACAP2, ACD, ADIPOQ, ADORA1, ADRB1, AGRN, AGT, AHI1, AIP, AJUBA, AKT2, AMN, AMOT, ANGPT1, ANK1, ANK2, ANK3, ANXA2, AP1AR, AP3B1, AP3D1, AP3M1,
APOE, ARF6, ARFRP1, ARL1, ARL6, ARL6IP1, ARMCX3, ATG3, ATG4A, ATG4B, ATG4C, ATG4D, ATG9A, ATP1B1, ATP1B3, ATP6V1D, AURKA, AURKB, AXIN2, BAG4, BANP, BBS1, BBS2, BBS4, BBS9,
BCAP29, BCAP31, BECN1, BICD1, BID, BLZF1, BMP4, BMP7, BSG, BUB1B, C2CD3, C2CD5, CACNA1A, CACNB1, CALCR, CALR, CAPN3, CAV1, CAV3, CBLB, CD24, CD63, CDC42, CDC50A, CDH1,
CDK1, CDK5, CELSR1, CENPA, CEP250, CEP68, CEP72, CEP83, CFL1, CHAMP1, CHCHD4, CHM, CHMP4A, CHMP4B, CLIP1, CNEP1R1, CNGB1, CNTLN, CNTN2, CNTNAP1, CNTNAP2, COG3, COG7, COL1A1, CORO1B,
CPE, CPLANE2, CRACR2B, CRB3, CRIPT, CROCC, CSRP3, CTDNEP1, CTNNA1, CTNNB1, DAG1, DDOST, DENND4C, DIAPH1, DISC1, DLG1, DLG2, DLG3, DLG4, DMD, DNAJA1, DNAJA3, DNAJC19, DNLZ, DNM1L,
DOK7, DPP10, DPP6, DRC4, DRD1, DVL1, DVL2, EGF, EHD2, EHD3, EMP2, EPB41L3, ESCO2, ETV5, EXOC3, EXOC3L1, EXOC3L2, EXOC3L4, EXOC8, EYA1, EZH2, F2R, FBLN5, FBXO7, FCER1G,
FCHO2, FCN1, FERMT2, FGF10, FGF13, FGF7, FGF9, FIS1, FLNA, FRMD6, FYB1, GAS6, GBF1, GCC1, GCC2, GDAP1, GFER, GFY, GOLGA1, GOLGA4, GOLGA7, GOLPH3, GOSR2, GPHN, GPIHBP1,
GPR158, GRID2, GRIK2, GRIK5, GRPEL1, GRPEL2, GSK3B, HASPIN, HDGFL1, HEPACAM, HES1, HEY2, HGS, HHEX, HIKESHI, HOOK3, HPS6, HSP90AA1, HSPA4, HSPA9, HTR2A, HTT, ICMT, ID1, ID4,
IFT122, IFT140, IFT20, ING1, INPP5K, INTS13, IPO11, IPO13, IPO5, IPO7, IPO9, IRS1, ITGA4, ITGAL, ITGB1BP1, ITGB2, ITGB7, JAK2, JAK3, JSRP1, JUN, KCNE2, KCNIP3, KCNIP4, KIF13A,
KLHL21, KNL1, KPNA1, KPNA2, KPNA3, KPNA4, KPNA5, KPNA6, KPNA7, KPNB1, KRT18, LACRT, LAMTOR1, LAMTOR2, LAMTOR3, LAMTOR4, LAMTOR5, LATS2, LIN7A, LIN7B, LIN7C, LMNA, LONP2, LRP4, LRRC4,
LRRK2, LRRTM4, MACF1, MADCAM1, MAGI2, MAP7, MAPK1, MAPK9, MAPRE1, MARCHF5, MCM3AP, MDM2, MESD, MFF, MFN2, MGARP, MICALL1, MID1, MID2, MRAP, MRAP2, MSX1, MTBP, MTCH2, MTERF4,
MTX1, MTX2, MTX3, MUSK, MYADM, MYL12A, MYO1C, MYO5A, MZT1, NACC2, NAGPA, NCF1, NCKIPSD, NDC1, NDUFA13, NEDD4, NFASC, NHERF1, NIPBL, NKD2, NLGN1, NLGN2, NLRP5, NME7, NOP58,
NPHP1, NRP1, NRXN1, NRXN2, NSF, NUBP1, NUP155, NUP214, NUP93, OBSCN, OBSL1, OGA, OPTN, OSBPL8, P2RY1, PACS1, PACS2, PACSIN1, PACSIN2, PADI6, PAF1, PAK1, PALM, PALS1, PAM16,
PAQR3, PARD3, PARP3, PAX6, PCM1, PDE2A, PDIA3, PDZD11, PES1, PEX1, PEX10, PEX12, PEX14, PEX16, PEX19, PEX2, PEX26, PEX3, PEX5, PEX5L, PEX6, PEX7, PHIP, PICK1, PIGR,
PIGW, PIK3R1, PIK3R4, PIKFYVE, PIP5K1A, PLEKHF1, PLK1, PLRG1, PML, PMPCA, PMPCB, PPIL2, PPP1R10, PPP1R15A, PPP3CA, PRICKLE1, PRKCI, PRKCZ, PRKG2, PRKN, PRPF19, PTCH1, PTPRK, PTPRU, PTTG1IP,
PYGO1, RAB10, RAB11A, RAB12, RAB13, RAB15, RAB26, RAB31, RAB33B, RAB34, RAB35, RAB37, RAB38, RAB3A, RAB3B, RAB3C, RAB3D, RAB3IP, RAB40A, RAB40AL, RAB40B, RAB40C, RAB6A, RAB7A, RAB8A,
RAB8B, RABGEF1, RAC1, RAD21, RAMP1, RAMP2, RAMP3, RAN, RANBP17, RANBP2, RAP2A, RAPGEF2, RAPGEF6, RAPSN, RB1, RCC2, REEP2, RELN, RER1, RERE, RFTN1, RGPD1, RGPD2, RGPD3, RGPD4,
RGPD8, RPAIN, RPL10, RPL10A, RPL11, RPL12, RPL13, RPL13A, RPL14, RPL15, RPL18, RPL18A, RPL19, RPL21, RPL22, RPL23, RPL23A, RPL24, RPL26, RPL26L1, RPL27, RPL27A, RPL28, RPL29, RPL3,
RPL30, RPL31, RPL32, RPL34, RPL35, RPL35A, RPL36, RPL36A, RPL37, RPL37A, RPL38, RPL39, RPL3L, RPL4, RPL41, RPL5, RPL6, RPL7, RPL7A, RPL8, RPL9, RPLP0, RPLP1, RPLP2, RPN1,
RPN2, RPS10, RPS11, RPS12, RPS13, RPS14, RPS15, RPS15A, RPS16, RPS17, RPS18, RPS19, RPS2, RPS20, RPS21, RPS23, RPS24, RPS25, RPS27, RPS27A, RPS28, RPS29, RPS3, RPS3A, RPS4X,
RPS4Y1, RPS5, RPS6, RPS7, RPS8, RPS9, RPSA, RRAGA, RRAGB, RRAGC, RRAGD, RTP3, RTP4, SAMM50, SCARB2, SCN3B, SDCBP, SEC11A, SEC11C, SEC16B, SEC61A1, SEC61B, SEC61G, SEC62, SEC63,
SH3BP4, SH3PXD2B, SHANK3, SHH, SIN3A, SIX1, SIX2, SIX4, SLC25A6, SMAD7, SMO, SMURF1, SNF8, SNUPN, SNX10, SNX16, SORL1, SPATA7, SPCS1, SPCS2, SPCS3, SPDL1, SPO11, SPRN, SPTBN1,
SRP14, SRP19, SRP54, SRP68, SRP72, SRP9, SRPRA, SRPRB, SSNA1, SSR1, SSR2, SSR3, SSR4, STAT3, STIL, STX17, STXBP1, SUMO1, SUMO3, SYK, SYNE2, SYNGAP1, SYS1, TAOK2, TBC1D32,
TCF7L2, TERF2, TERF2IP, TESC, TEX15, TGFB1, TGFB2, TGFB3, TIMM10, TIMM10B, TIMM13, TIMM17A, TIMM17B, TIMM21, TIMM22, TIMM23, TIMM44, TIMM50, TIMM8A, TIMM8B, TIMM9, TINF2, TMCO6, TMED2, TMEM33,
TNFAIP2, TNIK, TNKS, TNKS2, TNPO3, TOB1, TOLLIP, TOMM20, TOMM22, TOMM34, TOMM40, TOMM5, TOMM6, TOMM7, TOMM70, TOPORS, TOR1A, TOR1AIP1, TOR1AIP2, TPR, TRAM1, TRAPPC8, TRIP11, TRNT1, TRPS1,
TSC2, TSPO, TTC21B, TUB, TXNIP, UBA52, UBAC2, UGT8, USP4, VAMP2, VAMP3, VAMP4, VAMP5, VAMP7, VAPA, VCL, VPS13A, VPS13C, VPS13D, VPS25, VPS28, VPS41, VTI1A, VTI1B, WAPL,
WASL, WDR19, WDR45, WDR45B, WIPI1, WIPI2, WNT11, WNT3A, WNT5A, XPO1, YWHAZ, ZBTB16, ZDHHC18, ZDHHC22, ZDHHC23, ZFAND6, ZFYVE16, ZFYVE27, ZFYVE9, ZW10

Link: http://amigo.geneontology.org/amigo/term/GO:0034613
